Organism: Saccharomyces cerevisiae S288C
Source: Saccharomyces Genome Database phenotype annotations

Genes whose perturbation gives this phenotype (1):
- AVT6 (aspartate/glutamate transporter): null, classical genetics, initial rate of uptake is increased PMID:20118605

Phenotype: chemical compound accumulation: increased rate (glutamate(1-))
Parent terms: is a chemical compound accumulation: increased rate
